Compounds and their targets, Probes & Drugs
Organism: Homo sapiens
Each line gives the genes, then the name.

MCOLN3 (cellular pActivity 4.97); MCOLN1 (cellular pActivity 5.23); MCOLN2 (cellular pActivity 5.57) -> (rel)-ML-SI3
MCOLN3 (cellular pActivity 5.92) -> PD217504
MCOLN3 (inhibitor; biochemical pActivity 4.85); MCOLN2 (inhibitor; biochemical pActivity 5.28); MCOLN1 (inhibitor; biochemical pActivity 6.55) -> PRU-12
MDH1 (biochemical pActivity 5.17) -> MDH1-IN-1
MDH2 (biochemical pActivity 4.56); MDH1 (biochemical pActivity 5.64) -> MDH1-IN-2
MDH2 (biochemical pActivity 5.99); MDH1 (biochemical pActivity 6.05); HIF1A (cellular pActivity 5.97) -> MDH1/2-IN-1
MDH2 (biochemical pActivity 6.11) -> PD086115
MDLA (inhibitor; covalent) -> PD194526
MDLA (inhibitor; covalent) -> PD194581
MDM2 (antagonist, modulator; biochemical pActivity 8.12; cellular pActivity 7.52); TP53 (inhibitor; biochemical pActivity 8.05; drug target); ERBB4 (inhibitor) -> IDASANUTLIN
MDM2 (antagonist; biochemical pActivity 8.15; cellular pActivity 8.15) -> RO5353
MDM2 (antagonist; biochemical pActivity 8.22; cellular pActivity 7.82) -> RO2468
MDM2 (antagonist; biochemical pActivity 9.36; cellular pActivity 7.1) -> MI-888
MDM2 (antagonist; biochemical pActivity 9.55; cellular pActivity 7.52) -> AM-6761
MDM2 (binding agent, antagonist; biochemical pActivity 7.74; cellular pActivity 6.4) -> RO-5045337
MDM2 (binding agent; biochemical pActivity 8.25); TP53 (biochemical pActivity 8.25); F8 (other) -> Milademetan
MDM2 (biochemical pActivity 10.0; cellular pActivity 7.74); CYP3A4 (biochemical pActivity 10.02); TP53 (biochemical pActivity 10.0) -> AM-8735
MDM2 (biochemical pActivity 10.0; cellular pActivity 7.74); TP53 (biochemical pActivity 10.0) -> PD080702
MDM2 (biochemical pActivity 10.0; cellular pActivity 7.81); CYP3A4 (biochemical pActivity 9.99) -> PD081729
MDM2 (biochemical pActivity 10.12) -> PD128626
MDM2 (biochemical pActivity 4.31); TP53 (biochemical pActivity 4.31) -> PD120591
MDM2 (biochemical pActivity 4.57) -> PD147749
MDM2 (biochemical pActivity 4.6) -> PD146291
MDM2 (biochemical pActivity 4.63); TP53 (biochemical pActivity 4.63) -> p53-MDM2-IN-1
MDM2 (biochemical pActivity 4.7); TP53 (biochemical pActivity 4.7) -> PD146109
MDM2 (biochemical pActivity 4.72) -> PD147546
MDM2 (biochemical pActivity 4.75); P4HB (biochemical pActivity 6.3) -> PD218685
MDM2 (biochemical pActivity 4.75); TP53 (biochemical pActivity 4.75) -> PD147474
MDM2 (biochemical pActivity 4.78); TP53 (biochemical pActivity 4.78) -> PD145486
MDM2 (biochemical pActivity 4.8) -> PD147459
MDM2 (biochemical pActivity 4.83); TP53 (biochemical pActivity 4.83) -> PD147345
MDM2 (biochemical pActivity 4.83); TP53 (biochemical pActivity 4.83) -> PD147764
MDM2 (biochemical pActivity 4.85) -> PD144978
MDM2 (biochemical pActivity 4.85); TP53 (biochemical pActivity 4.85) -> PD145832
MDM2 (biochemical pActivity 4.88) -> PD146643
MDM2 (biochemical pActivity 4.88) -> PD147694
MDM2 (biochemical pActivity 4.88); TP53 (biochemical pActivity 4.88) -> PD147380
MDM2 (biochemical pActivity 4.91) -> PD147919
MDM2 (biochemical pActivity 4.92); TP53 (biochemical pActivity 4.92) -> PD146929
MDM2 (biochemical pActivity 4.92); TP53 (biochemical pActivity 4.92) -> PD147242
